Organism: Homo sapiens
Source: ENCORI (starBase), predicted sites supported by Argonaute CLIP-seq

Targets (2057):
AAK1, AASDHPPT, ABCD3, ABHD13, ABHD15, ABI1, ABI2, ABI3BP, AC005324.3, AC007687.1, AC008758.1, AC008770.4, AC010323.1, AC022415.2, AC055839.2, AC068547.1, AC068831.6, AC087289.3, AC087632.2, AC091959.1, AC132217.2, AC244197.3, ACAP2, ACBD3, ACER3,
ACLY, ACO1, ACOX3, ACSL1, ACSL3, ACSL4, ACTA2, ACVR1C, ACVR2A, ACVR2B, ACVRL1, ACYP1, ADAM19, ADAM9, ADAMTS1, ADAMTS19, ADAMTS5, ADAMTSL1, ADAR, ADARB1, ADAT2, ADCY1, ADCY9, ADGRL4, ADIPOR2,
ADM, ADO, AFAP1, AFF1, AFF4, AFG3L2, AFTPH, AGGF1, AGPAT3, AGPAT5, AGTRAP, AHCTF1, AHNAK, AHR, AIRIM, AK3, AKAP11, AKAP17A, AKAP6, AKAP9, AKIRIN1, AKIRIN2, AKT3, AL031777.2, AL049844.1,
AL353671.1, AL353795.4, AL358113.1, AL391628.1, AL445524.2, AL445685.3, AL592490.1, AL713999.1, ALB, ALDH3A2, ALDH9A1, ALG10, ALG10B, ALG11, ALG2, ALPK3, AMFR, AMMECR1, AMMECR1L, AMOTL1, ANAPC16, ANKFY1, ANKH, ANKRD13C, ANKRD27,
ANKRD28, ANKRD33B, ANKRD40, ANKRD50, ANKRD52, ANKS1B, ANO6, ANP32A, ANXA11, AP001931.2, AP1AR, AP1G1, AP3M1, API5, APLP2, APOL6, APOLD1, APP, APPBP2, ARAP2, ARF3, ARF6, ARFGEF2, ARFIP1, ARHGAP17,
ARHGAP18, ARHGAP26, ARHGAP29, ARHGAP5, ARHGEF3, ARHGEF7, ARID2, ARID3B, ARID5B, ARIH1, ARK2N, ARL1, ARL2BP, ARL4A, ARL4D, ARL5A, ARL5B, ARL6IP1, ARL8B, ARMC10, ARMC8, ARMCX3, ARNT, ARNT2, ARRB2,
ARRDC3, ARRDC4, ARSJ, ASF1B, ASPH, ASXL2, ATF1, ATG2B, ATG5, ATL2, ATM, ATMIN, ATP11B, ATP11C, ATP13A3, ATP1A2, ATP1B1, ATP1B2, ATP2A2, ATP2B1, ATP2B2, ATP2B4, ATP5MC3, ATP6AP2, ATP6V1A,
ATP8A1, ATP8B1, ATP8B2, ATPAF1, ATRN, ATRNL1, ATXN3, AUTS2, AVL9, AZIN1, B4GALT1, BACH2, BAG4, BAZ1A, BAZ2A, BAZ2B, BBS7, BCAP29, BCAT1, BCL2, BCL2L2, BCL7A, BCLAF1, BEND3, BET1L,
BHLHE40, BICD2, BIRC5, BIRC6, BLCAP, BLOC1S2, BLOC1S4, BLOC1S6, BLTP3B, BMF, BMPR2, BNIP2, BPNT2, BRD1, BRI3BP, BRMS1L, BRWD1, BTBD1, BTBD10, BTBD3, BTG2, BTLA, BTN2A1, BUB3, BX470111.1,
C11orf87, C19orf12, C1orf52, C1RL, C2CD2, C2CD5, C2orf42, C2orf69, C5, C6orf62, C9orf72, C9orf85, CA12, CAB39, CABLES1, CACNB2, CACUL1, CACYBP, CALCRL, CALD1, CALM1, CALM2, CALM3, CALR, CALU,
CAMK2G, CAMSAP1, CAMSAP2, CAMTA1, CAMTA2, CAND1, CANT1, CAPRIN1, CAPRIN2, CAPZA1, CAPZA2, CARD10, CARF, CARM1, CASC3, CASP2, CAVIN3, CBFA2T2, CBFA2T3, CBL, CBX4, CBX5, CBX7, CC2D2A, CCAR1,
CCDC117, CCDC126, CCDC6, CCDC85A, CCDC88C, CCL22, CCN1, CCN2, CCNB1, CCNG1, CCNJ, CCNK, CCSER2, CD2AP, CD46, CD48, CD59, CD69, CDADC1, CDC27, CDC40, CDC42BPA, CDC50A, CDC6, CDC73,
CDCA4, CDH1, CDH13, CDH17, CDH8, CDIPT, CDK17, CDK6, CDK8, CDKN1B, CDKN2AIP, CDKN3, CDR2, CDX2, CEBPA, CELF1, CEMIP, CEP120, CEP15, CEP350, CEP85L, CEP97, CETN3, CFL1, CGN,
CHCHD7, CHD2, CHD7, CHD9, CHKA, CHL1, CHM, CHMP2B, CHORDC1, CHP1, CHTF8, CIAO1, CILK1, CISH, CIT, CITED2, CLCC1, CLDND1, CLINT1, CLIP1, CLK3, CLSTN1, CMC4, CMTM4, CNDP1,
CNNM2, CNOT11, CNOT6, CNST, CNTN1, CNTRL, COA4, COG5, COIL, COL16A1, COL1A2, COL4A5, COL5A1, COL6A3, COLGALT1, COMMD8, COPA, COPS2, COQ10B, COQ8A, CORO1C, COX11, CPD, CPEB2, CPEB4,
CPOX, CPSF6, CPT1A, CREB1, CREB5, CREBL2, CREBRF, CREBZF, CRIM1, CRISPLD1, CRLF3, CRTC3, CRY2, CRYBG3, CSF2RB, CSNK1A1, CSNK1G1, CSNK1G3, CSNK2A2, CSRP3, CTDSP2, CTDSPL, CTNNA1, CTNND1, CUL4A,
CUL5, CXADR, CXCL12, CXCL2, CXXC5, DAAM1, DAB2IP, DARS1, DAZAP2, DBF4, DBT, DCAF16, DCAF4, DCAF5, DCAF6, DCBLD1, DCBLD2, DCLK1, DCN, DCP1A, DCP2, DCUN1D1, DDAH1, DDI2, DDIT4,
DDX21, DDX3X, DDX3Y, DDX47, DEF8, DEK, DENND11, DENND4C, DEPTOR, DERPC, DGCR2, DGKH, DHCR24, DIAPH1, DICER1, DIDO1, DIP2B, DIP2C, DIS3, DIXDC1, DLC1, DLD, DLGAP1, DMXL1, DMXL2,
DNAAF5, DNAJA4, DNAJB1, DNAJB14, DNAJB6, DNAJC10, DNAJC13, DNAJC5, DNAJC6, DNM3, DOCK10, DOCK4, DOP1A, DORIP1, DPAGT1, DPY19L1, DPYSL2, DR1, DRAM1, DSE, DSN1, DSTN, DTD2, DTX4, DUS4L-BCAP29,
DUSP10, DUSP22, DUSP3, DUSP5, DUSP6, DYNC1LI2, DYNLL2, DYNLRB1, DYRK2, E2F1, E2F5, E2F7, EEA1, EED, EEF1E1, EEF2K, EEIG1, EFCAB14, EGLN1, EGR1, EGR3, EHD1, EI24, EID1, EIF1,
EIF1AX, EIF2AK1, EIF2AK4, EIF2S3, EIF3F, EIF4A2, EIF4E2, EIF4EBP2, EIF5, ELAVL3, ELF2, ELN, ELOC, ELOVL5, ELOVL6, EMB, EMC1, EMP2, EMSY, ENAH, ENDOD1, ENOX2, ENPP1, ENTPD6, ENTPD7,
ENTREP3, EPB41, EPB41L3, EPB41L4B, EPC2, EPDR1, EPG5, EPHA2, EPHA4, EPHA7, EPS15, EPS8, ERBB4, EREG, ERF, ERLIN1, ERLIN2, ERO1A, ESR1, ETNK1, ETS1, EVI2A, EXOC5, EXOSC3, EXOSC6,
EXTL2, EYA3, F2R, FAABTP, FAM107A, FAM107B, FAM117A, FAM120AOS, FAM135A, FAM168B, FAM169A, FAM171A1, FAM219A, FAM222B, FAM234B, FAM3C, FAM43A, FAM91A1, FANCG, FAR1, FAS, FASTKD1, FBLIM1, FBN2, FBXL2,
FBXL3, FBXO11, FBXO28, FBXO33, FBXO34, FBXO45, FBXW11, FBXW2, FDFT1, FGD4, FGF2, FGFR3, FHIP1A, FHIP1B, FIGN, FIGNL2, FKBP1A, FKBP1C, FKBP4, FKTN, FLRT2, FLT1, FMNL2, FMNL3, FNBP1,
FNBP4, FNDC3B, FNIP1, FNIP2, FOS, FOXB1, FOXG1, FOXK2, FOXN2, FOXN3, FOXP1, FRAS1, FRAT2, FRMD8, FRS2, FRYL, FSAF1, FSTL1, FUBP3, FUCA1, FUT4, FUT9, FYRD1, FYTTD1, FZD6,
G3BP1, G3BP2, GABRA1, GABRA4, GAD2, GALNT10, GALNT11, GALNT2, GALNT4, GAPVD1, GAS1, GATA2, GATA6, GATAD2B, GATM, GCA, GCC2, GCNT4, GCOM1, GDA, GDAP2, GDI1, GFM1, GFOD1, GFPT1,
GGA3, GGCT, GGPS1, GHITM, GIGYF1, GIT1, GK5, GLB1, GLCCI1, GLDN, GLS, GLYR1, GMFB, GNA12, GNAI3, GNAQ, GNB4, GNL3L, GNS, GOLGA1, GOLGA7, GOLGA7B, GOLGA8A, GOLGA8B, GOLT1B,
GOPC, GOT1, GOT2, GPAT3, GPBP1, GPCPD1, GPM6A, GPR137B, GPR180, GPRC5B, GPX8, GRB10, GREB1L, GRK2, GRK3, GRM1, GRPEL1, GSE1, GSKIP, GSTCD, GTF2E1, GTF3C4, GTPBP3, GTSE1, GUCY1A2,
GXYLT1, H1-0, H2AZ2, H3-3B, H3C4, H6PD, HAUS6, HCN2, HDIP1, HECA, HEG1, HELLS, HELZ, HERC4, HERPUD1, HEXIM1, HHIP, HIC2, HIF1AN, HIGD1A, HIGD2A, HINT3, HIPK1, HIPK2, HIPK3,
HLTF, HMBOX1, HMBS, HMCN1, HMGA2, HMGB2, HMGCR, HMGCS1, HNRNPA3, HNRNPH1, HNRNPH3, HNRNPK, HNRNPU, HOXA11, HOXC8, HOXD1, HPS3, HPS5, HS2ST1, HSDL1, HSP90B1, HSPA13, HSPA4L, HSPA5, HSPH1,
HUWE1, HYCC2, HYOU1, ICE2, ICMT, ID4, IDH1, IDI1, IDS, IER2, IFIT1, IGDCC3, IGF2, IGF2BP2, IGF2BP3, IGFBP4, IGFBP5, IKBIP, IKZF5, IL1A, IL1RAP, IL6R, ILF3, IMPA1, ING5,
INO80, INO80C, INO80D, INPP4A, INPP5F, INSIG1, INSIG2, IPMK, IPO5, IPO7, IPO8, IPPK, IQCJ-SCHIP1, IQGAP1, IRF2BPL, IRF8, IRS2, ISCA1, ITCH, ITGA2, ITGA3, ITGB8, ITSN1, ITSN2, IVD,
JADE1, JARID2, JAZF1, JCAD, JDP2, JMJD1C, JPH1, JUN, KALRN, KANK1, KAT2B, KAT6A, KAT7, KATNBL1, KBTBD11, KBTBD6, KBTBD8, KCNA1, KCNB1, KCNJ10, KCNK5, KCNQ5, KCTD12, KCTD2, KCTD20,
KCTD3, KDELR2, KDM5A, KDR, KDSR, KHSRP, KIF1B, KIF2C, KIF3A, KIF3B, KIF5A, KIF5C, KITLG, KLC1, KLF11, KLF15, KLF3, KLF6, KLF9, KLHL15, KLHL2, KLHL24, KLHL3, KLHL42, KLHL5,
KMT2A, KMT2C, KMT2E, KPNA1, KPNA4, KPNA5, KPNA6, KPNB1, KRAS, KRIT1, KRTCAP2, L1CAM, L2HGDH, LAMC1, LAMP2, LAPTM4B, LARP4, LASP1, LATS2, LBR, LCLAT1, LCOR, LCP1, LDLR, LEMD3,
LEPROT, LGALSL, LIF, LIFR, LIMCH1, LIN28B, LIN7C, LLPH, LMAN1, LMBR1, LMBRD2, LNPEP, LNPK, LNX2, LONRF1, LONRF2, LOX, LPAR1, LPCAT1, LPCAT2, LPGAT1, LPL, LPP, LRBA, LRCH1,
LRIG2, LRP12, LRRC14, LRRC58, LRRC8A, LRRC8C, LRRC8D, LRRFIP1, LTAP1, LTV1, LUC7L2, LUZP1, LYPD6, LYPLA2, LYRM1, MACIR, MADD, MAF, MAL2, MAN1A1, MAN2A1, MAP1B, MAP2, MAP2K1, MAP3K10,
MAP3K2, MAP3K21, MAP3K3, MAP3K8, MAP9, MAPK1, MAPK12, MAPK1IP1L, MAPK6, MAPKAPK3, MAPRE2, MARCHF6, MARCKS, MAT2A, MATR3, MAU2, MBLAC2, MBNL1, MBOAT2, MBP, MBTPS2, MCC, MCFD2, MCL1, MCUR1,
MDM2, ME2, MEAF6, MED13L, MED28, MED8, MEF2A, MEGF9, MET, METAP1, METAP2, METTL21A, MEX3A, MEX3B, MEX3C, MFAP3L, MFSD12, MFSD6, MGA, MGAT5, MIA3, MIB1, MICAL2, MICU3, MIDEAS,
MIEF1, MIER3, MIGA2, MINDY2, MINK1, MITF, MKLN1, MKNK2, MKRN1, MLEC, MLLT10, MME, MMP1, MMP14, MNX1, MOB3B, MOB4, MOBP, MOGS, MORC3, MOSPD2, MPP7, MRFAP1L1, MRPL19, MRPL34,
MRPL38, MRPL42, MRPL50, MRPS16, MRPS23, MRPS35, MS4A1, MS4A7, MSANTD3, MSANTD3-TMEFF1, MSI2, MTA1, MTAP, MTARC2, MTCH2, MTCL1, MTCL2, MTF2, MTMR12, MTMR2, MTMR6, MTMR9, MTR, MTURN, MTUS1,
MTX2, MTX3, MYBL1, MYCN, MYH10, MYL6, MYO1C, MYO5A, MYO9B, N4BP1, NAA20, NAA40, NAA50, NAAA, NAB1, NACC1, NACC2, NAMPT, NAP1L5, NAPB, NAT16, NBEA, NCALD, NCAPG2, NCAPH2,
NCBP2, NCKIPSD, NCOA1, NCOA7, NDC1, NDFIP2, NDRG2, NDUFA7, NDUFB5, NEBL, NECAB1, NEGR1, NEK7, NET1, NEXMIF, NFAT5, NFATC2, NFATC2IP, NFIB, NFYC, NHERF1, NHLRC2, NHLRC3, NIN, NIPA1,
NIPAL2, NKIRAS1, NLE1, NLK, NLRP1, NME6, NMT1, NNAT, NOG, NOS3, NOTCH2, NOVA1, NPM1, NPTN, NR1D2, NR2C2, NR2F2, NR3C1, NR6A1, NRAS, NRCAM, NRGN, NRP1, NSD2, NSMAF,
NT5DC3, NUAK2, NUCKS1, NUCLEOLIN, NUDT12, NUDT21, NUFIP2, NUS1, NXPH1, NXT2, OAS2, OBI1, ODF2L, OGT, ONECUT2, OPA3, ORMDL3, OSBP2, OSBPL1A, OSBPL3, OSBPL6, OSBPL8, OSTM1, OTUD1, OTUD4,
OTUD6B, OTULIN, P3R3URF-PIK3R3, PABIR2, PABPC1, PAFAH1B1, PAFAH1B2, PAG1, PAK2, PAK4, PALLD, PALS1, PAM, PAN3, PANK1, PANK3, PAPOLG, PAQR5, PARD6G, PARP1, PATZ1, PAWR, PAX5, PAX9, PBRM1,
PBX1, PCBP1, PCDH20, PCDHA1, PCDHA10, PCDHA11, PCDHA12, PCDHA13, PCDHA2, PCDHA3, PCDHA4, PCDHA5, PCDHA6, PCDHA7, PCDHA8, PCDHA9, PCDHAC1, PCDHAC2, PCGF2, PCGF5, PCID2, PCLAF, PCNX4, PCYOX1, PDCD4,
PDCL, PDE4DIP, PDE5A, PDE7A, PDGFRA, PDGFRB, PDHX, PDIA6, PDIK1L, PDK1, PDK4, PDPK1, PDS5A, PEAK1, PEBP1, PEG10, PEG3, PELI1, PER2, PER3, PERP, PEX13, PEX2, PFKFB2, PGM2L1,
PGR, PGRMC2, PHACTR1, PHACTR2, PHACTR4, PHAF1, PHC3, PHF2, PHF20L1, PHF3, PHIP, PHLDA1, PHLPP2, PHTF2, PI4K2B, PIAS1, PIAS2, PIGW, PIGY, PIK3C2A, PIK3CB, PIK3R1, PIK3R3, PINX1, PIP4K2A,
PIP4K2C, PITPNA, PITPNB, PKD2, PKDCC, PKP2, PLAC8, PLAG1, PLAU, PLBD2, PLCB1, PLCL2, PLEK, PLEKHA1, PLEKHA3, PLEKHB2, PLEKHJ1, PLPP3, PLS3, PLXNC1, PMAIP1, PNISR, PNMA1, PNMA2, PNRC2,
POC1B-GALNT4, PODXL, POFUT1, POLR2K, POLR2M, POLR3K, POU2F1, POU2F2, PPA1, PPARA, PPAT, PPFIA1, PPHLN1, PPIL1, PPIP5K2, PPM1B, PPP1CB, PPP1R12B, PPP1R12C, PPP1R2, PPP1R3B, PPP1R3D, PPP1R9A, PPP2R2C, PPP2R5E,
PPP3CB, PPP3R1, PPP4R2, PPP6C, PRC1, PRCP, PRDM1, PRDM15, PRDM4, PRDX3, PRDX5, PREPL, PREX2, PRKAA2, PRKAG2, PRKAR2B, PRKCD, PRKCE, PRKCI, PRKX, PRLR, PROSER1, PROX1, PRP4K, PRPF40A,
PRR13, PRRC2C, PRTG, PRXL2C, PSAP, PSD3, PSEN1, PSIP1, PSMD10, PSPC1, PTAR1, PTBP2, PTBP3, PTGFRN, PTGR3, PTGS1, PTGS2, PTPDC1, PTPN3, PTPRD, PTPRE, PTPRT, PTX3, PUDP, PUM1,
PURB, PVR, PWWP2A, PXDN, PYURF, QDPR, QKI, QSER1, RAB10, RAB11A, RAB11FIP2, RAB15, RAB1B, RAB23, RAB3C, RAB3IL1, RAB3IP, RAB40B, RAB4A, RAB5A, RAB5IF, RAB8B, RABGAP1, RABGGTB, RAD21,
RAD23B, RAD51AP1, RAD51C, RAI1, RAI14, RAN, RANBP6, RAP1B, RAP1GDS1, RAP2A, RAPGEF4, RAPGEF5, RAPGEF6, RAPH1, RASA2, RASAL2, RASSF8, RBAK, RBBP7, RBIS, RBM12B, RBM14, RBM22, RBM25, RBM26,
RBM27, RBM8A, RBMS1, RBPJ, RCC2, RCN1, RCOR1, RDH10, RDX, RECK, REEP5, REPS2, RERE, RESF1, REST, RFC1, RFC3, RFK, RFLNB, RGL1, RGS1, RGS16, RGS5, RHOB, RHOU,
RICTOR, RIF1, RIGI, RIMKLB, RIOX2, RIT1, RLF, RLIM, RMI2, RNF10, RNF103, RNF11, RNF141, RNF146, RNF169, RNF217, RNF34, RNF38, RNF43, RNF6, RNF7, RNMT, RO60, ROR2, RORB,
RPL13A, RPL15, RPL23, RPL28, RPN2, RPRD1B, RPS27A, RPS6KA3, RPS6KB1, RPS6KC1, RPTOR, RRM1, RRP1B, RSF1, RTN3, RUBCN, S1PR1, SACM1L, SACS, SAMD4A, SAR1A, SASH1, SATB1, SAV1, SBK1,
SBNO1, SC5D, SCAF11, SCAMP2, SCARB2, SCD, SCD5, SCFD1, SCG5, SCHIP1, SCLT1, SCML1, SCOC, SCRN1, SDAD1, SEC16A, SEC24A, SEC24C, SECISBP2, SEL1L, SELENOI, SELENOK, SELENOT, SEMA3C, SENP1,
SENP2, SEPTIN11, SEPTIN2, SEPTIN8, SERINC1, SERP1, SERPINE1, SERPINI1, SERTAD2, SERTM1, SESN3, SETD7, SETX, SF1, SFT2D1, SFT2D2, SFXN3, SGK1, SGPP1, SGSH, SGTB, SH2B3, SH3GLB1, SHC2, SHC3,
SHE, SHMT1, SHROOM3, SIK2, SIK3, SIN3B, SIPA1L1, SIPA1L2, SIRT1, SIX4, SLAIN2, SLC10A7, SLC12A2, SLC16A6, SLC19A2, SLC1A3, SLC1A4, SLC20A1, SLC22A15, SLC25A12, SLC25A24, SLC25A25, SLC25A36, SLC25A37, SLC25A4,
SLC2A13, SLC2A14, SLC2A3, SLC30A1, SLC30A10, SLC30A7, SLC31A1, SLC35A4, SLC35B4, SLC35D4, SLC35E1, SLC35G2, SLC35H1, SLC37A3, SLC38A1, SLC38A2, SLC39A10, SLC39A13, SLC39A14, SLC48A1, SLC4A10, SLC4A7, SLC5A3, SLC66A2, SLC6A11,
SLC6A6, SLC7A1, SLC7A11, SLC7A2, SLC9A2, SLC9A3, SLC9A6, SLC9A8, SLC9D1, SLCO1A2, SLF2, SLITRK1, SLK, SLMAP, SMAD5, SMAD7, SMARCC2, SMC1A, SMC2, SMC4, SMCO4, SMCR8, SMG1, SMIM13, SMIM15,
SMIM7, SMS, SMTN, SMYD1, SNIP1, SNN, SNRNP200, SNTB2, SNX27, SNX4, SNX5, SNX9, SOAT1, SOCS3, SON, SORBS2, SORBS3, SORT1, SOS1, SOWAHA, SOX11, SOX13, SOX5, SOX6, SOX7,
SOX9, SP1, SP3, SPAG1, SPAG9, SPATA2, SPATS2, SPESP1, SPIN1, SPIRE1, SPOCK1, SPP1, SPRY2, SPRY4, SPTBN1, SPTLC1, SREBF2, SRGN, SRI, SRPK2, SRPRA, SRRM4, SRSF1, SRSF11, SRSF7,
SRSF8, SS18L1, SSB, SSBP2, SSR3, SSX2IP, ST6GALNAC5, ST7, ST8SIA3, ST8SIA4, STAG2, STAMBPL1, STARD4, STAU1, STAU2, STC2, STEAP3, STING1, STK38, STK4, STOM, STRN, STRN3, STT3B, STX12,
STX2, STX3, STX6, STX7, STXBP5, STXBP6, SUCLG2, SUGP2, SUGT1, SUMF1, SUMO3, SV2A, SVIP, SYN2, SYNE1, SYPL1, SYT4, TAB2, TAB3, TACC2, TADA1, TADA2B, TAF15, TAF1D, TAF2,
TAF7, TAF8, TAFA2, TAGLN3, TAOK1, TARDBP, TATDN3, TBC1D13, TBC1D14, TBC1D20, TBC1D2B, TBC1D31, TBC1D4, TBC1D5, TBC1D9, TBCA, TBL1X, TBL1XR1, TBPL1, TBX18, TCAIM, TCEANC, TCERG1, TCF4, TCF7L2,
TCTN3, TEAD1, TENT4B, TENT5A, TET3, TFRC, TGFBI, TGFBR1, TGFBR2, TGFBR3, TGFBRAP1, TGIF2, TGM2, THBS1, THBS4, THOC7, THSD1, THSD4, THUMPD1, TIAM1, TIMM17A, TIMM21, TIMP3, TJP2, TLCD4,
TLE1, TLK1, TLL1, TM2D3, TM9SF3, TM9SF4, TMCC1, TMCC3, TMED10, TMED4, TMED7, TMED9, TMEFF1, TMEM106B, TMEM115, TMEM123, TMEM127, TMEM135, TMEM165, TMEM167B, TMEM168, TMEM18, TMEM181, TMEM184C, TMEM196,
TMEM203, TMEM245, TMEM255A, TMEM267, TMEM33, TMEM41A, TMEM64, TMEM87B, TMEM9, TMEM94, TMF1, TMTC2, TMTC3, TMX3, TNFAIP1, TNFRSF10B, TNFRSF11B, TNFSF11, TNKS, TNPO1, TNRC6A, TNRC6B, TNS1, TNS3, TNS4,
TOB2, TOGARAM1, TOM1L1, TOMM20, TOMM7, TOPBP1, TOR1A, TOR1AIP2, TOX, TP53INP1, TPD52L2, TPM1, TPX2, TRAK1, TRAK2, TRANK1, TRAPPC10, TRAPPC13, TRAPPC2, TRIM2, TRIM22, TRIM23, TRIM3, TRIM33, TRIM44,
TRIM71, TRMT10C, TRNP1, TRRAP, TSC22D2, TSG101, TSLIG3B, TSPAN14, TSPAN5, TSPAN7, TTBK2, TTLL7, TTN, TTPAL, TTYH2, TUB, TULP4, TUSC3, TXNDC12, TXNRD1, U2SURP, UBA6, UBAC2, UBE2A, UBE2B,
UBE2G1, UBE2J1, UBE2Q1, UBE2QL1, UBE2R2, UBE2W, UBE4B, UBL3, UBP1, UBR3, UFD1, UFM1, UGDH, UHMK1, ULK1, ULK2, UNC80, UNKL, URI1, URM1, USP15, USP33, USP42, USP8, USPL1,
UTP14C, UTRN, VAPB, VBP1, VCAN, VCL, VCPIP1, VEGFA, VEZF1, VGLL4, VHL, VIP, VKORC1L1, VMA21, VPS13A, VPS13C, VPS33B, VPS50, VRK3, VSNL1, WAPL, WASF1, WASL, WDFY1, WDFY3,
WDR26, WDR35, WDR36, WDR37, WDR7, WDR82, WHAMM, WNK1, WNT10B, WNT9A, WSB1, WSB2, WTAP, WWC2, XIAP, XKR8, XPO1, XPO7, XRN1, YAP1, YBX3, YME1L1, YOD1, YPEL5, YTHDC1,
YTHDC2, YTHDF2, YTHDF3, YWHAB, YWHAG, YWHAZ, YY1, ZBED6, ZBTB11, ZBTB20, ZBTB33, ZBTB34, ZBTB4, ZBTB40, ZBTB7A, ZBTB7B, ZC3H11A, ZC3H12C, ZC3H6, ZC3HAV1, ZCCHC14, ZCCHC2, ZCCHC3, ZDHHC17, ZDHHC18,
ZDHHC3, ZDHHC7, ZEB1, ZFAND3, ZFAND5, ZFAND6, ZFP1, ZFP30, ZFP36L1, ZFP36L2, ZFP37, ZFP62, ZFR, ZFYVE16, ZIC2, ZKSCAN1, ZMIZ1, ZMYM1, ZMYND11, ZMYND8, ZNF100, ZNF101, ZNF106, ZNF107, ZNF117,
ZNF12, ZNF121, ZNF124, ZNF134, ZNF136, ZNF138, ZNF146, ZNF148, ZNF16, ZNF175, ZNF181, ZNF184, ZNF207, ZNF212, ZNF217, ZNF229, ZNF232, ZNF24, ZNF253, ZNF254, ZNF257, ZNF26, ZNF264, ZNF266, ZNF267,
ZNF268, ZNF274, ZNF281, ZNF286A, ZNF292, ZNF302, ZNF326, ZNF329, ZNF33A, ZNF33B, ZNF35, ZNF350, ZNF367, ZNF37A, ZNF382, ZNF417, ZNF419, ZNF426, ZNF436, ZNF441, ZNF442, ZNF443, ZNF468, ZNF480, ZNF493,
ZNF506, ZNF510, ZNF512B, ZNF527, ZNF544, ZNF546, ZNF547, ZNF551, ZNF561, ZNF562, ZNF567, ZNF570, ZNF571, ZNF585A, ZNF585B, ZNF586, ZNF592, ZNF594, ZNF618, ZNF626, ZNF627, ZNF638, ZNF639, ZNF644, ZNF652,
ZNF655, ZNF664, ZNF669, ZNF675, ZNF680, ZNF701, ZNF704, ZNF708, ZNF709, ZNF714, ZNF717, ZNF721, ZNF724, ZNF737, ZNF770, ZNF776, ZNF780A, ZNF780B, ZNF791, ZNF799, ZNF800, ZNF823, ZNF83, ZNF84, ZNF841,
ZNF844, ZNF850, ZNF91, ZNF92, ZNRF2, ZNRF3, ZZZ3

microRNA: hsa-miR-181a-5p
